nephrotic syndrome type 20
Danio rerio, Alliance of Genome Resources disease annotations

A familial nephrotic syndrome that has material basis in X-linked renal disorder characterized by onset of steroid-resistant nephrotic syndrome and proteinuria in the first years of life in affected males.

Identifier: DOID:0070357
Synonyms: NPHS20; TBC1D8B-RELATED CONDITION
Parent terms: is a familial nephrotic syndrome
Evidence codes: IEA electronic annotation

Associated genes (1):
- tbc1d8b (TBC1 domain family member 8B): implicated via orthology, IEA based on TBC1D8B (Hsa), Tbc1d8-9 (Dme), Tbc1d8b (Mmu)
